Organism: Homo sapiens
Source: Harmonizome dataset DISEASES Text-mining Gene-Disease Association Evidence Scores
Set type: disease
Association: gene-disease associations from automated text-mining of biomedical literature
Measurement: association by text-mining

Genes (26):
L3MBTL3, ARSD, ARSL, MANBA, NGDN, GAST, NAA50, ARSB, ITGB4, PNLIP, IDUA, LAX1, TNNI3, TEF, LARS1, MB, ARSH, TNNT2, MGAM, GLA, B2M, ACHE, AFP, GUSB, GHRL,
GLB1

Set: gastric dilatation
